Organism: Homo sapiens
Source: Enrichr library Rare Diseases AutoRIF Gene Lists
Set type: genes associated with a disease
Resource: https://amp.pharm.mssm.edu/geneshot/

Genes (177):
ACD, AHI1, AKT3, ALK, ARL6, B9D1, BBIP1, BBS1, BBS10, BBS12, BBS2, BBS4, BBS5, BBS7, BBS9, BCL9, BMP2, BMP4, CAST, CC2D2A, CCDC122, CCDC28B, CCND2, CD4, CDH23,
CEL, CENPB, CEP19, CEP290, CFAP418, CHAT, CHM, CKAP2, CPLANE1, CREBBP, DACH1, DDX59, DERA, DHCR7, DHODH, DIAPH3, DKK1, DOLK, DYNC2H1, DYNC2I1, EBP, EGFR, ELN, EN1, ERG,
EVC, EVC2, FAS, FGF18, FGF4, FGF8, FGFR2, GAS6, GDF5, GJA8, GLI1, GLI2, GLI3, GMFB, GPC3, GPC4, GPC5, GPC6, GREM1, GRK1, HAND2, HIVEP3, HNRNPU, HOXA13, HOXD10,
HOXD11, HOXD12, HOXD13, HOXD4, HP, IDE, IFT140, IFT172, IFT27, IFT38, IFT52, IFT54, IFT80, IGF1R, IGF2, IGF2R, IHH, IKZF1, INS, INTU, KIF7, KRT1, LAT, LCA5, LMBR1,
LPAR6, LRP5, LRP6, LSS, LZTFL1, M6PR, MIPOL1, MKI67, MKKS, MKS1, MSX1, MSX2, MTOR, MYC, MYCN, MYO7A, NEK1, NF1, NOG, NPHP1, NPHP3, OFD1, OTX2, PALM, PAM,
PAX9, PCDH15, PIK3CA, PIK3R2, PITX1, PKD2, PKHD1, PLLP, PRRX1, PRRX2, PRX, PTCH1, PTER, PTPN11, RAB23, RAG2, RASA3, RP9, RPE, RUNX2, SDCCAG8, SHH, SIX6, SMAD1, SMO,
SMS, SPRED1, SRI, STS, SUFU, SUGT1, TBX3, TCTN1, TFAP2A, TFAP2C, TFDP1, TMC1, TMEM67, TRIM32, TRIO, TRPM2, TRPS1, TSC22D1, TTC8, USH1C, USH2A, WDPCP, WDR35, WNT7A, ZBTB18,
ZIC3, ZNF141

Gene list: Polydactyly postaxial
